Disease: complement component 6 deficiency
Species: Homo sapiens
Database: Alliance of Genome Resources disease annotations
Description: A complement deficiency that is characterized by recurrent bacterial infections, has material basis in mutation in the C6 gene.
Identifier: DOID:0060299
Synonyms: C6D; C6 Deficiency; C6-RELATED DISORDERS
Parent terms: is a complement deficiency
Evidence codes: IAGP association of genotype and phenotype

Associated genes (1):
- C6 (complement C6): implicated, IAGP
